Organism: Mus musculus
Source: miEAA, GO Annotations indirect mature

microRNAs (2):
mmu-miR-149-5p, mmu-miR-324-3p

microRNA set: regulation of protein localization to membrane (GO:1905475)
